Cell line expression cluster 66: Non-specific - Mitochondria
Homo sapiens, Human Protein Atlas

Genes (222):
A4GNT, AC007325.4, ACE2, ACO2, ADCY2, ADSL, ALG12, AMELX, ANKRD54, ANKS1B, ANXA10, AP1B1, ARFGAP3, ARSA, ASCC2, ATP6V1E1, ATXN10, B3GAT1, BCL2L13, BRD1, C22orf39, CABIN1, CBLIF, CBX6, CBY1,
CCDC117, CCDC134, CCL26, CDC45, CDH26, CDPF1, CELA2A, CERK, CHCHD10, CHEK2, CLCA1, COMT, CPA2, CRELD2, CRKL, CSNK1E, CXorf51A, DDT, DDX17, DENND6B, DEPDC5, DESI1, DGCR2, DGCR6, DGCR6L,
DGCR8, DNAL4, DRG1, EIF4ENIF1, ENSG00000203546, ENSG00000286165, EP300, ESS2, EWSR1, FAM216B, FAM9B, FBXL7, FOXRED2, FRMD7, FTHL17, GALR1, GATA6, GCAT, GGA1, GNB1L, GRAMD4, GTPBP1, GTSE1, GUCD1, HDHD5,
HIC2, HIRA, HMGCR, HMGCS1, HMGXB4, HSCB, HSPA1A, HYAL4, IL34, JOSD1, KCNE2, KCNJ13, KLHL22, KLK13, KRTAP19-5, L3MBTL2, LGALS1, LMF2, LRRN1, LYPD6B, LZTR1, MAPK1, MCAT, MCM5, MED15,
MIEF1, MIF, MOBP, MORC2, MRPL40, MRTFA, MTFP1, MTMR3, MUCL3, MVK, MYH4, NCAPH2, NDUFA6, NDUFC1, NECTIN2, NIPSNAP1, NLGN4X, NOL12, NUP50, OPN5, OR2C3, PATZ1, PDXP, PES1, PEX26,
PHF5A, PI4KA, PICK1, PIM3, PITPNB, PLXNB2, PMM1, PNLIP, POLDIP3, POLR2F, POLR3H, PPIL2, PPP6R2, PRB1, PRR14L, PSAPL1, PTPRG, RANBP1, RANGAP1, RBX1, RHBDD3, RIT2, RNF185, RPS19BP1, RRP7A,
RTCB, RTL10, SBF1, SC5D, SCARF2, SCO2, SCUBE1, SCYGR4, SELENOO, SERPIND1, SF3A1, SFI1, SGSM3, SH2D7, SLC25A1, SLC25A17, SLC5A5, SNAP29, SNRPD3, SNU13, SPATA31A1, SPATA31A3, SPATA31A5, SPATA31A6, SPATA31A7,
SPINK1, SREBF2, ST13, SULT1E1, SYNGR1, TAB1, TAS2R1, TBC1D10A, TBC1D22A, TCN1, TFIP11, THAP7, THOC5, TMEM184B, TMEM191B, TMEM191C, TNRC6B, TOB2, TOM1, TOMM22, TOP3B, TRABD, TRIOBP, TRMT2A, TRMU,
TRPV5, TSPO, TTLL1, TTLL12, TUBGCP6, TUG1, TXN2, TXNRD2, UBE2L3, UFD1, UQCR10, VSIG1, XPNPEP3, XRCC6, YDJC, YWHAH, ZBED4, ZC3H7B, ZDHHC8, ZMAT5, ZNF280B, ZNF74
